# PMC5364060-NIHMS808256-supplement-supp table1.xlsx-ES Pathway Up - Genes-UV Response

Organism: Homo sapiens
Source: Enrichr library Rummagene signatures
Set type: gene sets mined from supplementary tables of open-access papers
Resource: https://rummagene.com/

Labelled up (63):
- AGO2 (argonaute RISC catalytic component 2)
- ALAS1 (5'-aminolevulinate synthase 1)
- ALDOA (aldolase, fructose-bisphosphate A)
- ARRB2 (arrestin beta 2)
- ATF3 (activating transcription factor 3)
- BAK1 (BCL2 antagonist/killer 1)
- BSG (basigin (Ok blood group))
- BTG2 (BTG anti-proliferation factor 2)
- BTG3 (BTG anti-proliferation factor 3)
- CASP3 (caspase 3)
- CCK (cholecystokinin)
- CCND3 (cyclin D3)
- CCNE1 (cyclin E1)
- CDC34 (cell division cycle 34, ubiquitin conjugating enzyme)
- CDK2 (cyclin dependent kinase 2)
- CDKN2A (cyclin dependent kinase inhibitor 2A)
- CDKN2B (cyclin dependent kinase inhibitor 2B)
- CHKA (choline kinase alpha)
- CLCN2 (chloride voltage-gated channel 2)
- CLTB (clathrin light chain B)
- CNP (2',3'-cyclic nucleotide 3' phosphodiesterase)
- COL2A1 (collagen type II alpha 1 chain)
- CREG1 (cellular repressor of E1A stimulated genes 1)
- CXCL1 (C-X-C motif chemokine ligand 1)
- CXCL2 (C-X-C motif chemokine ligand 2)
- CXCL3 (C-X-C motif chemokine ligand 3)
- CYB5B (cytochrome b5 type B)
- CYB5R1 (cytochrome b5 reductase 1)
- DGAT1 (diacylglycerol O-acyltransferase 1)
- DNAJA1 (DnaJ heat shock protein family (Hsp40) member A1)
- DNAJB1 (DnaJ heat shock protein family (Hsp40) member B1)
- EIF2S3 (eukaryotic translation initiation factor 2 subunit gamma)
- EIF2S3B (eukaryotic translation initiation factor 2 subunit gamma B)
- EPHX1 (epoxide hydrolase 1)
- FEN1 (flap structure-specific endonuclease 1)
- FKBP4 (FKBP prolyl isomerase 4)
- GCH1 (GTP cyclohydrolase 1)
- GPX3 (glutathione peroxidase 3)
- H2AX (H2A.X variant histone)
- HYAL2 (hyaluronidase 2)
- JUNB (JunB proto-oncogene, AP-1 transcription factor subunit)
- KCNH2 (potassium voltage-gated channel subfamily H member 2)
- KLHDC3 (kelch domain containing 3)
- LHX2 (LIM homeobox 2)
- MAOA (monoamine oxidase A)
- MGAT1 (alpha-1,3-mannosyl-glycoprotein 2-beta-N-acetylglucosaminyltransferase)
- MRPL23 (mitochondrial ribosomal protein L23)
- MSX1 (msh homeobox 1)
- NPTX2 (neuronal pentraxin 2)
- NXF1 (nuclear RNA export factor 1)
- OLFM1 (olfactomedin 1)
- PARP2 (poly(ADP-ribose) polymerase 2)
- POLR2H (RNA polymerase II, I and III subunit H)
- PPAT (phosphoribosyl pyrophosphate amidotransferase)
- PRKCD (protein kinase C delta)
- PSMC3 (proteasome 26S subunit, ATPase 3)
- RAB27A (RAB27A, member RAS oncogene family)
- RXRB (retinoid X receptor beta)
- SOD2 (superoxide dismutase 2)
- SQSTM1 (sequestosome 1)
- STIP1 (stress induced phosphoprotein 1)
- TCHH (trichohyalin)
- TYRO3 (TYRO3 protein tyrosine kinase)

Study: PMC5364060
